# proton-transporting ATPase activity, rotational mechanism (GO:0046961)

Organism: Mus musculus
Source: miEAA, GO Annotations indirect mature

microRNAs (13):
- mmu-miR-489-3p
- mmu-miR-181a-5p
- mmu-miR-30e-5p
- mmu-miR-26a-5p
- mmu-let-7b-5p
- mmu-miR-204-5p
- mmu-miR-124-3p
- mmu-miR-211-5p
- mmu-miR-425-5p
- mmu-miR-19b-3p
- mmu-miR-324-3p
- mmu-miR-667-3p
- mmu-miR-7b-5p
